microRNA set: FUT10
Species: Homo sapiens
Database: miEAA, miRTarBase mature

microRNAs (67):
hsa-let-7a-5p, hsa-let-7b-5p, hsa-let-7c-5p, hsa-let-7d-5p, hsa-let-7e-5p, hsa-let-7f-5p, hsa-let-7g-5p, hsa-let-7i-5p, hsa-miR-106a-5p, hsa-miR-106b-5p, hsa-miR-1207-5p, hsa-miR-142-5p, hsa-miR-1468-3p, hsa-miR-148a-5p, hsa-miR-17-5p, hsa-miR-183-5p, hsa-miR-198, hsa-miR-202-3p, hsa-miR-20a-5p, hsa-miR-20b-5p, hsa-miR-3138, hsa-miR-32-5p, hsa-miR-34a-5p, hsa-miR-3609, hsa-miR-3613-3p,
hsa-miR-371a-5p, hsa-miR-371b-5p, hsa-miR-372-5p, hsa-miR-373-5p, hsa-miR-3912-5p, hsa-miR-4456, hsa-miR-4458, hsa-miR-4470, hsa-miR-4500, hsa-miR-450b-3p, hsa-miR-4524a-3p, hsa-miR-4635, hsa-miR-4645-5p, hsa-miR-4650-5p, hsa-miR-4673, hsa-miR-4698, hsa-miR-4713-3p, hsa-miR-4736, hsa-miR-4763-3p, hsa-miR-4796-3p, hsa-miR-488-3p, hsa-miR-505-3p, hsa-miR-519d-3p, hsa-miR-526b-3p, hsa-miR-526b-5p,
hsa-miR-548ah-5p, hsa-miR-548at-5p, hsa-miR-548m, hsa-miR-5584-3p, hsa-miR-5590-3p, hsa-miR-561-3p, hsa-miR-5681a, hsa-miR-570-3p, hsa-miR-616-5p, hsa-miR-638, hsa-miR-6730-5p, hsa-miR-7150, hsa-miR-769-3p, hsa-miR-92a-3p, hsa-miR-92b-3p, hsa-miR-93-5p, hsa-miR-98-5p
